Organism: Bos taurus
Source: Gene Ontology annotations
Aspect: biological process
Evidence codes: IBA biological aspect of ancestor; IEA electronic annotation; ISS sequence or structural similarity

Genes annotated directly (2):
- SLC1A1 (solute carrier family 1 member 1): involved in, IEA; ISS
- SLC1A3 (solute carrier family 1 member 3): involved in, ISS; IBA; IEA

GO term: L-glutamate import across plasma membrane
The directed movement of L-glutamate from outside of a cell, across the plasma membrane and into the cytosol.
Identifier: GO:0098712
Synonyms: L-glutamate import into cell; L-glutamate(1-) import into cell
Parent terms: is a L-glutamate transmembrane transport; is a amino acid import across plasma membrane
